Organism: Homo sapiens
Source: ChEA3 tissue library, fibroblast
Content: genes co-expressed with the factor in samples of this tissue

Co-expressed genes (300):
RHOT2, RBM42, EIF3G, HGS, PUF60, ADRM1, TBCD, BRF1, CAPN15, GPS1, CTB-50L17.10, CEP131, ARFGAP1, SGTA, ZNF205, FAAP100, NEURL4, SNRNP70, INTS11, MAD1L1, PPAN, TAOK2, DHX34, TMEM259, PFKL,
MIB2, SCRIB, TRABD, STUB1, PPP1R16A, RPUSD1, EGLN2, FASTK, TRIR, PPP4C, CDC37, SCYL1, OGFR, STK11, STRN4, RTEL1, VPS51, CACTIN, MIGA2, PTOV1, MTCH1, ARL6IP4, NDOR1, GRK2, HSF1,
SLX9, LONP1, TP53I13, FBXW5, SGSM2, TBL3, MRPS34, EDC4, TSSC4, DOHH, DEF8, CDC34, PES1, RNF40, HMG20B, SART1, ZNF653, ZNF787, MZT2B, NR1H2, CTBP1, CORO1B, ZFTRAF1, UPF1, TELO2,
ANAPC2, INTS1, SLC75A1, CPTP, DDB1, CLASRP, ARHGEF1, CXXC1, STARD3, LMAN2, GAK, DVL2, RUVBL2, SCAP, EHMT2, DVL1, CLUH, ABHD16B, BRME1, FLII, PIN1, CD2BP2, NOC2L, MAF1, NUMA1,
MCRIP1, MRPS2, DAPK3, ATAD3A, PSMD3, PHRF1, CHMP1A, VPS18, CENPB, BAG6, SMARCB1, FPGS, ATG4B, H1-10, WDR46, CCAR2, LSM14B, MAP2K2, DGCR2, CPSF1, AKAP8L, U2AF2, SLC2A4RG, SRRT, CTDP1,
CSNK1G2, SLC4A2, TAF6L, NELFB, XAB2, PIGQ, PPP1R12C, ZNF598, NFKBIL1, USP19, E2F4, RNF31, KLC2, BRAT1, SF3A2, CCDC106, MAP3K11, TRMT1, INO80E, HDAC10, SH3GLB2, DDX49, LRRC45, ATAD3B, H2AX,
GMEB2, DGKZ, GPSM1, TRIP6, COPE, LMF2, LEMD2, ATP13A1, DCAF15, POMT1, RIC8A, EEF1D, FBXL19, ARHGAP39, AUP1, VPS16, FADD, SDF4, PNKP, SGSM3, PPP6R2, IRF2BP1, TRPC4AP, SPSB3, CAPN1,
RPL18, POLD1, REXO1, AKT1, FZR1, TSPAN4, MOGS, GIPC1, TPD52L2, WDR6, RECQL4, CHLSN, LZTR1, BCAR1, LIME1, RBM10, FKBP8, FBXL6, KLHL17, CHTF18, LRFN4, RNF166, SKIC2, BSG, TRIM3,
GDI1, MED16, TPRA1, TMEM129, ARMC5, SBF1, ZNF646, AAMP, NR2F6, RPN1, VARS1, POLRMT, SCAF1, TBC1D10B, PPP6R1, DHX16, USF2, FAM174C, UBALD1, EXOC3, GSDMD, MRPL28, RABL6, EXOC7, AARS2,
TYK2, WDR18, RUSF1, MTA1, MBD3, SIRT6, PTGES2, TSR3, TNIP2, KIF7, GPAA1, RCC1L, PRPF31, STK25, PKN1, GTF2F1, SIPA1, TSC22D4, ARMC6, SNAPC2, USP20, KDM4B, LLGL1, KCTD17, TRIM11,
KATNB1, USP5, SENP3, MRPL23, LMNB2, DGKQ, PRKCSH, ISOC2, CENPT, EIF4H, SCAND1, TMEM250, TMUB1, LIG1, SUPT5H, MAPK8IP3, MAN2C1, KCTD5, MAFK, GTF3C5, KEAP1, ZNF512B, NCAPH2, MUS81, ZNF316,
DIDO1, NECAB3, RNH1, BIN1, PLCG1, BTBD2, KIFC2, SLC38A10, EVI5L, MED22, TRIM28, RPS15, PPP5C, ZGPAT, CLCN7, INTS5, ACTR1B, THOP1, AXIN1, SYMPK, DPP3, TRMT2A, RPS5, AMDHD2, GNB2

Transcription factor: E4F1 (E4F transcription factor 1)
